Organism: Homo sapiens
Source: miEAA, miRPathDB WikiPathways mature

microRNAs (22):
- hsa-miR-125a-5p
- hsa-miR-139-5p
- hsa-miR-145-5p
- hsa-miR-146a-5p
- hsa-miR-146b-5p
- hsa-miR-155-3p
- hsa-miR-155-5p
- hsa-miR-193a-3p
- hsa-miR-199a-5p
- hsa-miR-19a-3p
- hsa-miR-203a-3p
- hsa-miR-21-5p
- hsa-miR-223-3p
- hsa-miR-24-3p
- hsa-miR-29b-3p
- hsa-miR-3178
- hsa-miR-34a-5p
- hsa-miR-422a
- hsa-miR-451a
- hsa-miR-452-5p
- hsa-miR-633
- hsa-miR-892b

microRNA set: Signal transduction through IL1R
